Organism: Canis lupus familiaris
Source: Gene Ontology annotations
Aspect: biological process
Evidence codes: IBA biological aspect of ancestor; IEA electronic annotation

Genes annotated directly (2):
- EDNRA (endothelin receptor type A): involved in, IEA; IBA
- EDNRB (endothelin receptor type B): involved in, IEA; IBA

Genes annotated directly: involved in, IEA (6):
BDKRB2, HTR7, HTR1D, HTR2B, HTR1B, EDN1

Further genes annotated to more specific terms (3):
EDN2, ADRA1A, EDN3

GO term: vasoconstriction
A decrease in the diameter of blood vessels, especially arteries, due to constriction of smooth muscle cells that line the vessels, and usually causing an increase in blood pressure.
Identifier: GO:0042310
Synonyms: negative regulation of blood vessel size
Parent terms: is a blood vessel diameter maintenance
Child terms with annotated genes: norepinephrine-epinephrine vasoconstriction involved in regulation of systemic arterial blood pressure (1); vascular associated smooth muscle contraction (5)
